Phenotype: Abnormal lacrimal gland morphology
Species: Homo sapiens
Database: Human Phenotype Ontology gene annotations
Description: Abnormality of the lacrimal gland, i.e., of the almond-shaped gland that secretes the aqueous layer of the tear film for each eye.
Identifier: HP:0011482
Synonyms: Abnormality of the lacrimal gland
Parent terms: is a Abnormal nasolacrimal system morphology
Child terms with annotated genes: Enlarged lacrimal glands (2); Aplastic/hypoplastic lacrimal glands (8)

Genes with this phenotype in their diseases (3):
- FGF10 (fibroblast growth factor 10): Lacrimoauriculodentodigital syndrome (ORPHA:2363, frequent)
- FGFR2 (fibroblast growth factor receptor 2): Lacrimoauriculodentodigital syndrome (ORPHA:2363, frequent)
- FGFR3 (fibroblast growth factor receptor 3): Lacrimoauriculodentodigital syndrome (ORPHA:2363, frequent)

Further genes annotated to more specific terms (7):
- GJB2 (gap junction protein beta 2)
- FOXL2 (forkhead box L2)
- SLC25A24 (solute carrier family 25 member 24)
- HLA-DRB1 (major histocompatibility complex, class II, DR beta 1)
- GJB6 (gap junction protein beta 6)
- BTNL2 (butyrophilin like 2)
- SOX10 (SRY-box transcription factor 10)
